Organism: Homo sapiens
Source: miEAA, GO Annotations indirect mature

microRNAs (65):
- hsa-miR-122-5p
- hsa-miR-129-5p
- hsa-miR-1297
- hsa-miR-130a-5p
- hsa-miR-1323
- hsa-miR-145-5p
- hsa-miR-149-5p
- hsa-miR-152-3p
- hsa-miR-181a-5p
- hsa-miR-181b-5p
- hsa-miR-181c-5p
- hsa-miR-181d-5p
- hsa-miR-218-5p
- hsa-miR-23a-3p
- hsa-miR-23b-3p
- hsa-miR-23c
- hsa-miR-24-3p
- hsa-miR-26a-5p
- hsa-miR-26b-5p
- hsa-miR-302a-3p
- hsa-miR-302b-3p
- hsa-miR-302c-3p
- hsa-miR-302d-3p
- hsa-miR-302e
- hsa-miR-3064-5p
- hsa-miR-338-3p
- hsa-miR-3652
- hsa-miR-3691-3p
- hsa-miR-372-3p
- hsa-miR-373-3p
- hsa-miR-4262
- hsa-miR-4284
- hsa-miR-4430
- hsa-miR-4465
- hsa-miR-4505
- hsa-miR-512-3p
- hsa-miR-515-5p
- hsa-miR-5195-3p
- hsa-miR-519d-5p
- hsa-miR-519e-5p
- hsa-miR-520a-3p
- hsa-miR-520b-3p
- hsa-miR-520c-3p
- hsa-miR-520d-3p
- hsa-miR-520e-3p
- hsa-miR-548ae-3p
- hsa-miR-548ah-3p
- hsa-miR-548aj-3p
- hsa-miR-548am-3p
- hsa-miR-548aq-3p
- hsa-miR-548j-3p
- hsa-miR-548o-3p
- hsa-miR-548x-3p
- hsa-miR-5580-5p
- hsa-miR-5695
- hsa-miR-5697
- hsa-miR-5787
- hsa-miR-649
- hsa-miR-6504-5p
- hsa-miR-6722-5p
- hsa-miR-6731-3p
- hsa-miR-6819-3p
- hsa-miR-6842-3p
- hsa-miR-6877-3p
- hsa-miR-6882-5p

microRNA set: cellular response to high density lipoprotein particle stimulus (GO:0071403)
